NONMMUG014065
Mus musculus, miEAA, NPInter mature

microRNAs (12):
mmu-miR-206-3p, mmu-miR-208a-3p, mmu-miR-290a-5p, mmu-miR-292a-5p, mmu-miR-351-5p, mmu-miR-488-3p, mmu-miR-499-5p, mmu-miR-6367, mmu-miR-6394, mmu-miR-6540-5p, mmu-miR-7a-5p, mmu-miR-7b-5p
